Organism: Homo sapiens
Source: Enrichr library ENCODE TF ChIP-seq 2015 (part 2 of 2)
Set type: target genes near binding peaks of a transcription factor in ChIP experiments
Resource: http://genome.ucsc.edu/ENCODE/downloads.html

Genes, continued:
PPAN, LMBR1L, RPL26L1, TAF9, ALG11, UPF3B, DDX54, CCDC157, FASTKD2, HCG11, TGFB1, LOC100506012, DOP1A, CCNB1IP1, MIR4470, MTIF2, PXT1, DLGAP1-AS1, ATG10, TEX264, ZNF276, MATR3, ZRSR2, ZBTB5, ZNF487,
RNF146, DDHD1, SNORD93, SNORD113-5, ENTR1, NARS1, RPL34, ORMDL1, HELQ, TSPAN3, HPS1, PKN2, IGBP1, CERS2, TMT1A, SPDYC, LBH, PLBD2, ERN1, PPP1R21, ZNF432, GCNT2, SNX19, FAM133B, GABPB1,
TM4SF19, PHF5A, CASKIN2, BIRC6, PEX13, ECM1, HEATR1, LAGE3, C1orf116, PDLIM5, ASIC4, SNORA2B, LOC100128338, H2AX, EIF6, ZNF138, YTHDC2, EXO1, KDM4D, FKBP14, FAM3C, KLF3, LOC100288181, SLC27A2, SETDB2,
ARPC3, HEY2, EIF2B5, ZNF641, KPNA5, ZNF273, BANF1, USP53, CD300A, CALM3, ADAR, TTPAL, KLHL41, MIPEP, ZBTB35, ZNF555, CCNB2, ANKRD13C-DT, PSMD6, DNAJC9-AS1, MED4, TMEM161B, MIR4741, AP3B1, IFI27L2,
KIAA1191, S100Z, SGF29, PRDX3, MEMO1, KBTBD4, CIPC, H1-4, UTP23, MIR3188, IFT80, CCDC18, TRIM35, BMF, CENPU, CENPL, GOLPH3L, C11orf24, XPNPEP3, APLNR, RMND5B, LSM7, COX5A, TDP1, RRN3,
WASL, ZCCHC24, ST3GAL3, GPBP1L1, CFAP61, FANCE, IFT46, ATP5F1E, SNRPD1, RBKS, LOC100507053, LOC93622, MCM10, PACS2, USP39, VAMP4, NDUFV3, SGSM3, ACTR3, NUP155, UTP15, FEM1A, VTRNA2-1, PHAF1, SMARCA2,
CLN3, ZNF622, TNFRSF10B, APOBEC3C, KEL, DRG2, IPO13, TMEM245, SLC3A2, PIGT, HSDL1, ANLN, FAM168A, ZFAT, ADCK5, NUP188, NBEAL2, LOC100190939, NUDT2, SUPV3L1, MINDY4, SNAPC2, TMPO, LOC100302650, TATDN3,
KIAA0319L, IPPK, LOC100506804, GPI, NSMCE1, SPATA4, SPINK13, ITGA2B, MIR181A2HG, EXD3, NLN, GDF15, TPCN2, NFYB, RASA1, LOC100507032, CIAO2A, SBDSP1, OSTC, DIMT1, SGO2, CBR4, CIP2A, SLC20A2, MPG,
OGFOD2, RSPH14, RPL28, ZNF416, TRAM1, ATP5PF, ADAM10, TMEM67, MIR3178, BKGD, ST3GAL5, RIOX1, XPO4, KRR1, IFTAP, LRBA, RHEB, DNA2, DNAJC12, ZNF589, ZNF599, EIF5A, OST4, PANK1, TPRKB,
CACTIN, LOC100272228, TMEM216, TESC, ALX4, INTS14, MAP7D1, PPP2R5B, CRKL, MLLT10P1, RBBP6, SEC24B, DDX39B, ACTR2, ZNF674, CEP57, SLC25A44, LGALS12, TRIM37, FOXO1, CDK11A, DNASE2, CCDC85B, FIS1, ZNF200,
AP1M1, E2F8, IL11RA, REPS1, HOXB2, STEAP3, MIR802, PRR14L, ARPC4-TTLL3, LOC100499484, SKA2, MRGBP, CACFD1, UTP3, C6orf120, IST1, BRIX1, LRRC56, MIR1538, ASB7, ARL2-SNX15, ANO10, TIMM29, ZNF331, RBBP4,
PTDSS2, SLC35E3, NDUFC2-KCTD14, CKAP5, NCAPH2, GANAB, SCRN2, ZNF799, FUT4, UGP2, ZNF815P, RPS24, PSMA3, PMEL, TTLL11, ADSS2, GMPPB, COMMD3-BMI1, AP2S1, HADHA, OPN3, STAR, SURF2, GRPR, RHD,
BST2, DCPH1, CRELD1, MYL4, LOC100129961, RCE1, RFX3, SF3A1, LINC00240, BIN3, RFX5, CYB5D1, TSLIG1, MTG1, MIR4449, EPB41L2, BLMH, PRPF18, FBXO7, TAF15, MTPN, IGF2BP3, H4C12, PHLDB3, RMDN3,
TLE6, ALKBH5, CCP110, ESYT1, PRR25, ADIPOR1, RAB24, PUM3, ZNF554, CDC20, MRPL22, LYSMD1, H3C10, ZC3H10, ZNF224, GFM1, SELENBP1, PSMA4, PAPSS1, DUS3L, LOC100506835, CST3, CDC42EP3, AAGAB, WASHC2A,
IL38, EPG5, TMEM256, OCIAD1, FBXW11, GSTCD, OR5B3, HYCC2, CEP70, LOC100289495, ZC3H7B, TFPI, HSPB1, PYROXD2, EMC2, CDK20, CCDC90B, VAV1, LENEP, GM2A, EIF2B1, RMI2, ATPSCKMT, ANKRD49, GPCPD1,
PTER, LRRC20, C1QL4, LCMT2, INO80B-WBP1, GP1BB, PPM1D, CHST5, LOC285456, OCEL1, GYPB, NDUFB4, ZNF573, TMED5, IFRD2, ALG5, LOC100287042, TBL3, EMC10, CAVIN4, LOC644656, SLC35D4, COG2, CKS1B, SKIDA1,
ZNF789, HGS, ACCS, ODR4, COQ10A, GOT2, DPAGT1, LOC100507266, SBK3, AP3M2, ZGRF1, PCED1A, COPS7A, EIF3F, TOR1B, MBD3, DNAJA1, PREP, IFT56, ERICH6, CARD9, SUCO, GPR107, GPATCH4, MTMR2,
IKZF1, MMP17, GADD45B, ZNF26, BPNT1, C2orf15, ZNF391, ENDOG, EFCAB7, GCHFR, PILRB, OMA1, BCAS4, MIR4453HG, RUNX1, SELENOK, OXA1L, RUSC2, TGS1, LSM12, TTC31, PIGL, MTBP, POLD3, CCDC77,
ZNF22-AS1, HNRNPU, DPP7, RNF216P1, MRPL55, ZMYM1, CSNK1A1, ZNF211, CCNG1, PTDSS1, UNC45A, CCDC43, TAF11, NSL1, COLQ, OR52M1, SFT2D3, LOC100505876, UGGT2, LMBRD1, INTS5, AIM2, ALKBH2, NUFIP1, ESCO1,
CASS4, KRI1, ERI3, CCNDBP1, AGO3, MIR4289, MTERF4, UFL1, LAS1L, CNIH4, ASPM, SNRNP27, PKIG, ABHD3, RNFT2, SECISBP2L, GAPDH, PCDHB18P, MYLK3, RPP14, SNX15, CYCS, RAB5C, TMEM187, NUP153,
TLE2, PIK3IP1, ERO1A, CATSPER4, C17orf100, FERRY3, LTO1, TINF2, COX15, OVCA2, DDHD2, CCDC163, MAP1B, UBR4, DNAAF3, ZBTB6, GEMIN7, IARS1, MICU2, MTOR, SNORD27, EIF4EBP3, PPHLN1, CREB1, TUBB1,
CDKN1C, COX5B, PBX4, C21orf58, GPR160, PIGG, ZNF575, MED29, LOC63930, NT5C1A, NSFL1C, TERF2IP, NCKAP1L, CCNE2, ERLIN1, PSMC3IP, POLR3B, ZNF572, WDR13, CMSS1, ATP2B4, RBM8A, TCP11L1, CSNK1E, LTN1,
PRIM1, NR0B2, PCYT1B, CD164, TAB1, AATF, PSPH, QTRT2, NUP85, EIF2AK1, PCNT, MIDN, CDKN2AIP, ZNF627, HNRNPF, KDELR3, USP1, VEGFA, DDX19B, SLC25A19, SSMEM1, EPPIN-WFDC6, MRPL11, TSR3, ACAD9,
H2BC9, YAF2, MRPL53, HIGD2A, DTWD1, GET1, AGTR1, BRWD3, PPIL2, MUC20, ST8SIA4, LOC100288069, MRPS2, KCTD19, TEKT4P2, PNRC2, ZFP14, RRAGA, GHRL, ATF4, GYPE, ZDHHC7, AP5Z1, SNW1, FIG4,
B3GALNT2, XPO1, TMF1, MCM2, NECAP1, NMI, SCAMP5, ALG2, YWHAQ, NAV2, MIR550A3, MYCT1, LOC100505715, SART3, PRAMEF12, NDUFS4, MPDU1, SMG6, PNN, TRIR, PRSS30P, PNPLA4, MKNK2, BAZ1B, HJURP,
SSBP2, LYPLA1, RWDD2A, LOC148189, SLC39A10, ZNF697, MRPS33, FAT2, TKT, GPN3, RIOK2, SAGE1, TIMM44, NIN, LOC100507557, METTL27, DNAJC19, MDK, SNORA40, CETN3, CCN1, VILL, SCGB2A1, STXBP2, CWC25,
TAF1, BBX, ACADSB, PHYH, CDK5RAP2, ERF, RNU11, DCAF11, INTS7, RPS28, FBXW2, DENND4A, ZNF688, SNORA53, PRPF6, ATP6V1E1, TBC1D9B, ELOVL5, HSPE1-MOB4, FASTK, RTN4IP1, FASTKD5, EEF1A1, HSBP1, LOC391322,
EEF2K, LOC284385, ATP6V0A2, IFT70B, NSMCE2, WDR24, TMEM52, PCK1, LOC100129196, LOC100286844, RNF25, CCDC126, PCNA, SLC39A2, PSMD8, FBXO46, SACK1D, C18ORF21, TPD52L1, RNF166, NUP160, LIX1L, NTMT1, ART4, ZNF445,
UVRAG, RPS13, ZNF285, MIR21, FNTA, SNORD116-8, UXT, FIZ1, LRRC39, EMG1, ZNF283, ST13, PPP1R2, DNMT3B, DHRS12, CCT6B, DNMT3A, RILPL2, PEX11B, NAGPA, MFHAS1, NUP54, STK25, MRPL45P2, UFD1,
ATXN7L3B, PRDM15, NDUFAF5, CSAD, VTRNA1-3, ZNF566, PLP2, DNAAF5, LSR, SPAG1, C8orf44, APH1A, SFPQ, TUT1, ARPC5, CYB5R4, MRPL35, FBXL19-AS1, GTF3A, GTF3C4, ATP6V0D2, NACA2, KLC4, QPRT, ITPKC,
LOC100134713, SNORD124, LEKR1, C12orf57, ABR, PRELID2, SNRNP70, SRSF11, TMEM62, A1BG, BYSL, MINDY1, SUCLA2, DFFB, TMEM222, COA6, SPTY2D1, SNRPB, SF3A3, FASTKD4, C19orf12, HBEGF, ACD, BRD3OS, CEP120,
TAF13, STAT1, DDX1, DMAC2, PSMD14, MYLK-AS1, TUBA1A, HSPA8, PAFAH1B2, RAP2B, SNX11, DNAJC27, ATN1, TATDN2, ZNF221, ANKRD30BL, HJV, TYW3, SLC35B1, EIF2B3, ZNF76, ZNF44, BRK1, SRD5A1, COG3,
LAMTOR2, LOC81691, IL4I1, TNFRSF19, EXOC2, TOR1A, C5orf22, STX16, CDC50A, UBC, EXOSC5, MARS1, CLDND2, PLOD3, PIP4K2A, MAP2K4, OSBPL6, OGFOD3, LRP12, MBTD1, PRICKLE3, B9D2, DDX47, WDR62, DLAT,
CAMLG, RLIM, CXorf58, HMGXB4, MTURN, HPS5, SCML2, TBL1X, TRAFD1, VPS37B, BATF2, DCDC1, DNAJA3, MIR639, SPART-AS1, UQCC3, APOBR, TRAPPC13, VMA21, EXOSC6, METTL15, TOP2A, NUCLEOLIN, USP21, NQO1,
RSPRY1, EIF2A, RSPH3, FTL, PBLD, ADSL, LINC00244, GTF2A1, POLQ, GRPEL1, TSEN15, CSAG1, PDE4A, ZNF718, FARS2, MADD, TCTN1, DCTN5, BLVRB, PPIL4, ALDH6A1, GSN, CDC73, CASP8, RSU1,
PRDX4, EFHB, TVP23B, USP2, LOC100506343, EPB42, MTERF1, LIAS, OXNAD1, RNASE11, C1GALT1C1, MCTS1, NDUFS3, CELA2B, CXCL8, ETV1, HARBI1, EXD2, THOC2, AP2A2, NOM1, AASDHPPT, LOC100133315, MTX1, CORO1B,
CCDC180, ETFA, HOXB4, RPS3A, PARP1, DEFB115, PTS, PIERCE2, MRPL12, NIPA2, TMEM230, NRDC, SPG11, PRPF8, SPRYD7, SLC35A3, MARCKSL1, RHBDD1, KIF2C, POLL, REX1BD, ZNF174, AMN1, CSPP1, FKTN,
RNASEK, PIAS3, PRR11, SUMF2, ATXN3, SNHG7, PPP5C, JPX, FOS, LOC100129845, FAM227B, DEPDC5, UQCC5, EIF2B4, PIH1D2, RHBDD3, ZNF398, ZC3H3, DDX56, DGUOK, VMA12, HSPA14, BCL2L13, OTUD6B, ATG5,
RAD9B, HNRNPA0, HEXA, CYTH2, TRIB1, IFI35, RNF44, MID1IP1, TPM3, MRPL3, U2AF1, PSMC4, ACOX1, CFL2, MLKL, URB1-DT, PKLR, ENTPD4, NUMBL, PTPRS, ALG13, ABT1, CINP, TMEM51, NCBP1,
NFAT5, BORCS7, NOP53, ZNF3, LOC100507240, TOMM40, HDHD2, PPOX, PSMB2, SART1, MIR4664, CAT, YJU2, FLAD1, ETF1, H4C4, SPPL2B, BCAT2, LRRC47, ADORA3, TRAPPC1, SAMSN1, SEC23B, MTRFR, PDZD9,
MRPL54, TRAPPC12, SERPINF1, EVI5, LOC338739, ZNF490, GDE1, LOC646626, PCBP2, BCL7C, CD3D, CD8A, NDUFAF2, CLP1, HEXB, RESF1, ADAT2, YIPF3, SLBP, ALYREF, MIR3939, PKD2L2, NOL6, PHOSPHO2-KLHL23, DEPDC1,
SNX16, NHLRC4, POLR2A, TIMM22, POM121, LOC100294362, EARS2, PAK1IP1, APOOL, SH3BGRL2, HIKESHI, SYMPK, GSTA4, EPM2AIP1, CA8, NIP7, ZRANB2, GTF2H5, TRAPPC2L, RAD17, HDLBP, NRBP2, MED9, TXNDC2, MBOAT4,
LOC728066, TOR4A, CFAP299, SAT1, PCBP1-AS1, RAD51D, SELENOT, ZNF512, VANGL2, EMC1, COX20, TLR1, ARMC7, TTLL1, GNAL, RHOV, EOGT, TSC22D4, SPATS2, MAFF, PHLDB1, TCEAL1, WNK4, CSTF2, GABARAPL2,
RNASEK-C17orf49, TMX4, RBM14-RBM4, MS4A3, TMEM11, ZNF100, HCST, ACOT13, EZH1, MELTF-AS1, TRIM5, WASF2, NR3C2, LOC100130987, OAT, KDM5C, COX6B1, OPA3, ZC3H6, LUZP6, MLX, EXOC1, MAPK1IP1L, LOC729678, ZNF33B,
LOC152225, LOC100288842, LSM1, MARF1, H2BC18, NUMA1, NKAP, NAA80, ALG8, RSRC1, OS9, CWF19L1, FLYWCH2, SP8, GCKR, PIKFYVE, MMUT, VCP, TMEM161A, MTMR14, TCF25, CTDSP2, MRPL15, SF3B6, UBXN7,
LINS1, MAPRE3, UBTF, ZNF614, BRD8, CDKN2C, SFXN3, CHMP3, CKAP2, ZNF562, NOB1, MDM4, COX6C, MESD, LCP2, CLINT1, GPR85, IL12RB1, NIPSNAP3B, ROMO1, LOC100131067, SPHK2, POLE3, SNU13, RAB27A,
ITFG2, DPH1, ZNF222, CASC3, WDR35, EMC4, KIAA0586, LOC100271836, WDR53, NDUFA13, KLHL20, BLM, PURB, MND1, WDR55, LOC282980, GLOD5, HOXC9, TAF1A, QTRT1, DNAJC24, MRPL13, TFAM, NME4, GNPDA2,
ZNF266, DNAJC30, SYTL1, OR10S1, GRN, AZI2, ZNF552, RNF139, TTC21B, PIGY, HBD, LYRM7, DCAF5, SKIC3, SNRNP200, LOC100268168, C5orf15, CCDC70, XTBD1, SAR1B, EXPH5, POT1, SLC19A1, SPMIP8, AFTPH,
NUP58, ANKRD26, HECTD3, ZNF653, MRPL2, FAAH2, GPATCH3, CTSC, RAB3GAP1, PRDX5, NEURL2, ITGA10, FAM199X, CC2D1B, SRP68, SPIN3, CDC37, SRSF9, ARL2, FAM171A2, HSPD1, AKAP14, SLC1A5, F8, ATP5ME,
SUPT5H, MRM3, OSER1, PDCL3, HIF1A, KATNA1, ZFTRAF1, TMEM101, USP20, EED, VPS13B, ATP5IF1, QRSL1, SPAST, ZNF181, CENPW, ANKIB1, LINC00173, MIR4706, NUTF2, COPA, GCLM, METTL3, SLC11A2, ACBD5,
FAM161B, FNIP1, ZNF426, APEH, PYM1, ARPC1B, YWHAH, CETN1, IMP4, CLDN12, PTK2B, SDAD1, NFKBID, TAL1, ZNF559-ZNF177, ZNF841, DHX8, TMEM107, CCDC88A, CNOT10, ZC3H12D, LAMTOR5, ZNF440, SVOP, RFC3,
SAC3D1, IRF9, ATP5MC1, ORC1, SNORD88C, MIR1539, RBM42, MIR4437, HSF2, SCAF11, KLHL12, YIPF2, CEP83, ECSIT, COX7A2, RPL22, PLAT, BRMS1, GCC2, ILF3, E2F5, MAPKAP1, PALB2, GLT8D1, LOC100507466,
TOMM7, SYT5, GTPBP3, CNOT9, ZEB1, SMC4, LGALS8-AS1, NME1-NME2, PMVK, SLC38A7, LOC145820, SOAT1, ARL8B, SUOX, METTL6, MORN2, PODNL1, TRIM62, PSMB7, DMC1, ZFYVE1, MTF1, RBAK-RBAKDN, MED20, SAP18,
ABHD13, EXTL2, MOB3A, NMT1, EPOR, DNMT1, SYVN1, YKT6, PRMT1, SSR2, COPS4, ZBTB48, PLK1, RTF2, MIR1208, SETX, ZNF300P1, RBM48, COPS2, ZBTB43, INO80B, CD46, LETMD1, GPALPP1, WDR19,
IFI30, SMARCA4, RPS7, RPS25, RCBTB1, TMEM39B, UBAP2, POLK, TPI1P2, LOC100507634, ZC3H4, PIGM, SH3GL1, SEC11A, YEATS4, TIPIN, NSMAF, FKBP15, EAF2, RPS10-NUDT3, TCHP, TPGS2, TMEM219, PABIR2, BUD23,
PHLDA1, SCRN3, TGDS, PPP1R15A, GOLGB1, GTPBP2, ZNF37A, LSG1, DHX38, LIN54, ZNF830, ATP5F1D, TNFAIP8L2-SCNM1, ZNF397, LOC100130581, DDB1, FAM149B1, PBK, NDUFV1, ARHGAP39, GBA1, KRIT1, METTL14, LOC153684, EIF2S1,
JUND, EIF4G3, MRPL30, AOPEP, THADA, PVR, TNFAIP1, HSPA13, FOXN2, BCKDK, DUSP18, MIR146B, GNB2, TPPP3, WDR54, GLO1, RPL18A, ITPRIPL2, CDC25B, MAT1A, IWS1, HES6, SCAND2P, SLC35D1, TMEM116,
CNEP1R1, PTRHD1, ZFAND2A, NUDT6, SNHG4, ATP6V0E1, METTL25B, ATP5PO, CES3, STARD10, SPI1, SMIM29, SRP19, CDHR2, NDUFA10, RBM7, ZNF526, DROSHA, RPP38-DT, TAF8, HSD17B10, LYST, CHMP1B, C1orf216, PGAP3,
ZNF33A, PDCL, DCAF4L2, SNORD4B, POLR2G, STOML1, LOC283922, SAMHD1, GTF2IRD1, PRMT9, SEC22B, STARD7, MED28, ZNF136, WDR82, TNFRSF8, LOC100506474, MARCHF7, NRBF2, PIK3R4, MPV17, SUMF1, DNAAF10, ZNF79, SF3A2,
SNRPD2, PHF7, GTPBP8, SEPTIN7, LOC255512, HINT1, IFI27L1, LRCH3, NOC3L, CCT6A, GLRA1, ZNF425, TBC1D15, MAPK8IP3, CEP63, ABCA15P, PPAN-P2RY11, INPP5E, CCDC9, PRR13, NKG7, ZNF726, ZNF581, THOC1, CPPED1,
CLCN3, NPM1, NUBPL, SYK, TUBAL3, CAPNS1, NECAP2, GPD1L, RBM5, CETN4P, ATG4B, NEAT1, LOC254100, LOC150197, ZSWIM1, ABRAXAS1, ZNF317, LOC387647, PPP1R37, LRPAP1, RPL36AL, AOC2, TEP1, LINC00028, IZUMO4,
SYNRG, NOLC1, EFCAB11, COMMD4, OTUB1, ANAPC11, MANEA, RABAC1, HNMT, MRPL16, SLC2A8, NAPA, CLU, MIR3655, UTP25, TRMT10C, RCAN3, RPS27, NUCKS1, SLC39A11, AP4E1, MRPL17, XRN2, TMEM150A, TBCB,
AQR, SSB, ZNF268, MARCHF3, UTP18, SMG7-AS1, CFAP45, LINC00251, GHITM, ALDH4A1, SEC14L1, GPAA1, COX6A1, NPLOC4, ATF7, NDOR1, FAP, NPHP4, UNC5B, TRIP13, RBM3, SELENOH, H4C2, SERPINB9, DNAJC4,
RBBP5, SCO2, OTUD5, PCGF1, ZBTB40, SPINDOC, RABGAP1L, XRCC3, ZNF292, TNFRSF10A-DT, NUP62, ABHD12, MIR648, KLHDC3, NAA50, ART1, MTA2, CHAF1B, ATP5MC3, CPSF6, BLOC1S6, DERL1, ABHD4, ZNF107, ZCWPW1,
IP6K1, SLC7A6OS, UGDH, ZNF706, MEAF6, RPL21, HADHB, LDAH, IMPDH2, ALG14, KIF22, XKR9, APOD, G6PC1, ACTB, CHRM5, TMEM267, CCDC51, PUS1, ACTR5, EXOSC3, ODAD1, CYREN, ACADM, CNPY4,
TMEM59, SH2B1, BRPF1, UEVLD, FGF5, PRPF4, ZNF628, CAMK1D, SERTAD1, DCLRE1B, LOC644961, HAGH, TRIP4, TMEM87B, CPT1A, DARS2, LOC401980, CCDC83, ARPC1A, C11orf71, RSRC2, LOC400643, FBXW5, ZNF235, FEM1B,
SPAG7, NDUFAF1, ACY1, AKIRIN2, HMGXB3, ERH, NCOA3, PADI4, MED23, ZXDC, SLC51B, TMEM167B, GLB1L, ODAD3, INHA, DDIAS, CYB5R5, BLOC1S1, NDUFA7, EIF3B, ZNF785, TTC33, LY96, DCAKD, OSR2,
MRPL45, RPS16, TAF1D, RPUSD3, KIF23, NOC4L, SLC16A6, LOC100507086, SHCBP1, GINS1, GUCA1B, C1RL, RBBP7, AGBL2, EEF1D, ESF1, UQCRC1, KSR1, TPT1, TTC21A, NFKB2, GMNN, RITA1, C2CD5, KIF14,
SLC68A1, TBL1XR1, STOML2, ALG10B, KIFBP, ZNF497, FAM204A, AURKC, HLF, SRSF6, TIMM17A, TTC32, LOC100130298, GBA2, ETFDH, XRN1, LOC284751, ZNF761, GLG1, MRE11, PHB1, PNO1, FANCB, SYNGR4, RND3,
DCAF10, SNORD59B, CD83, NEMP1, FUZ, RNF149, GLTP, IRF2BPL, ABI1, DCAF12, SLC9D1, B3GLCT, NSG2, ALG10, MIR4252, IL20RB, CSTPP1, CIMAP1C, BBS1, CENPE, ZSCAN9, SRSF2, VAT1, PRMT3, FAM162A,
LOC729156, HIRIP3, DHDH, TSPAN32, CHCHD1, MIR4700, SUMO1P1, KIF3B, CD33, GEMIN6, ZBED4, MIR4736, CANX, DCTD, PSMC3, PCTP, CPOX, PRPF40B, OR9G9, USP32, VPS51, MRPL20, ZNF582, BLOC1S1-RDH5, MMACHC,
UBE2I, SLC52A2, PDCD11, RPA2, SFSWAP, APAF1, BTBD1, GPR108, NAF1, OFD1, CASC2, INTS12, MBD4, DDX19A, ZSCAN30, PTCD2, CRYZ, MIR1205, SPA17, MSH2, ZNF638, LAMP2, SERPINC1, ERG28, ZNF335,
AP3M1, C1D, DHRS1, ANKLE1, PTPN4, NR1H2, CEP350, ASXL1, MIR3687, TESMIN, UQCR10, MRPL33, KBTBD7, DNAI7, UBE2D4, SNORD32A, ELAC2, PITHD1, MFSD1, SLC25A13, MRPS9, PSCA, KANSL2, PCP4, TMEM106B,
SIRT4, CFAP68, C14orf93, SNORD48, ESS2, ENO3, ISOC1, EDC4, CHMP5, CREBL2, AKAP9, CCDC71L, LOC388553, ERLIN2, ZNF548, ZNF213, LOC155060, OARD1, MIR4645, LOC100144597, SLC2A1, STK26, LOC100128292, ATAD3A, DSCR8,
LDLR, ARL1, KLHL18, C5AR2, ZNF805, MOSPD3, CCDC15, KRABD3, PEX6, CLTB, WDTC1, MC1R, C11ORF48, CSNK1G3, GTF2H1, DDX59, ZNF254, MEIOB, E2F3, LRRC17, EML5, MMAB, ARRDC3, DYNC2H1, MYL6,
PCYOX1L, FAHD2A, KDM6B, RCAN3AS, GNB1L, NME9, LOC100505854, ANO8, ARL15, CFAP52, OR13H1, CMTM3, TSNAX-DISC1, ZNF14, BPIFB6, KIF15, DNLZ, WRAP73, FAM219A, TMEM126B, DYNC2I1, POC5, TBC1D22A, SUGT1, SP1,
KNTC1, RPPH1, IRAG1-AS1, NACC2, WDR31, RPF1, TKFC, MPLKIP, AKIP1, MMGT1, CCT7, ALKBH3, FAM124B, ATP10D, BRAP, DDX55, PRKAB2, ZNF571, IPO4, HCG25, BRICD5, SLC7A5P2, DHX40, SLC60A2, SLC25A36,
MOSPD2, TRAPPC9, CRYZL1, RUSC1-AS1, PKN3, REXO1, NAA15, ACOX3, GATAD1, MON2, ZNF586, ZNF18, CREBZF, ZRANB2-AS1, H4C11, THAP12, GTPBP4, ATP5MF, WDR43, ARHGAP5-AS1, G2E3, RPP25L, KRT10-AS1, FBXL9P, APOE,
BSG, NDUFB7, VTA1, ZNF670-ZNF695, TSC2, GINS4, CHPT1, PLK4, ASF1A, ZNF524, ARL6IP6, RELT, RFXANK, RPL9, CCNC, GPRASP3, CUEDC2, LAMTOR3, MBTPS2, CCAR2, RPS3, LAMTOR1, DEF6, PRMT5, PPP2R1A,
ZER1, LNPK, DNAH14, ERCC6L2, FKBP5, TRIM6-TRIM34, RPN1, YWHAB, DDX28, RAD52, JMJD8, VPS41, FAAP24, SDHAF1, PWP2, AKAP13, TBX1, TUFM, LANCL2, TBC1D31, COQ4, ARHGDIA, ZMAT1, NCDN, CEP295,
SUGT1P1, ZDHHC12, SNORD49B, CKB, PI4KB, METTL9, C19orf73, SERHL, DCAF17, CLDN19, SOCS4, AQP8, TRIM24, PSMB6, SLC25A46, LOC441242, LETM2, WDR4, FAM43A, PABPC4, RABGGTB, APOO, RUVBL2, TIMM17B, SNRNP40,
KLHL17, RAB3D, PRCC, ARL3, NELFA, ANGEL1, LOC100133991, PAXBP1, DDX50, TRAPPC5, PCYT1A, MLXIP, CCDC137, ZNF233, PLD4, PIGU, KIF9, CAB39L, BORCS6, ADPGK, ZNF543, NOP2, DPY19L3, ATP6V1C1, PABIR3,
NME1, LRRC8C, COASY, MIEF1, LOC100507373, RAD54B, BFAR, LOC284801, DIS3, ZNF146, BLOC1S5, MIR3191, RPS5, C17orf75, C9orf43, DYNC1LI1, ATG12, DYNC1LI2, SP100, ITGB3BP, EFCAB14, MIR4690, MSX1, ZNF394, CSRNP2,
CBLL1, LOC100499227, TBCK, UBE2S, MKNK1, ZNF501, NOL12, ABCA17P, RCCD1, TTLL5, PDHA1, TRMT6, LOC158572, YDJC, USP8, TYK2, FBXO3, EIF1AD, TJAP1, TMEM141, UQCC6, ZNF644, DNAAF19, UBALD1, YWHAZ,
PSEN1, GET3, LMLN, NDC1, STARD4, RBM43, SNIP1, SELENOW, TICAM2, ZNF561, ZNF749, WSB1, TNPO2, PNISR, LOC100505648, MZT1, PTPN23, SNX1, BZW1, PAK6, LOC100507377, TPH2, C1orf220, ZNF271P, GDF2,
RPL13, TRIM58, CENPQ, DNAJC18, ERICH1, SNRPE, CFAP69, TRAIP, BEX4, SMIM19, ZNF223, VCL, NEK2, USPL1, SDCBP, TECR, KBTBD2, LTAP1, CNOT2, NUAK2, METTL18, AK9, COPB1, PIP4K2C, ST3GAL2,
CFAP210, TMEM14A, ACER3, LRRC40, MIR3684, YPEL4, TDRG1, LIPT1, NDST2, MRPS34, NUP62CL, ABCB8, IQCC, ANXA1, TMX2-CTNND1, DNAJB4, RMDN1, HMGB2, PSMD9, USE1, P4HA1, RAB8A, NF1, ZNF436-AS1, AGPAT1,
ZNF551, PIF1, LOC100507250, MFN1, SSR3, TREX1, WWOX, ZNF649, TEKTIP1, RRP12, MASTL, DCP1A, SLC2A12, RARA, EIF1, ERCC5, STING1, B2M, CYP4V2, HDAC2, FRA10AC1, RAD23B, PNMA1, RPLP2, ZNF530,
GFUS, DPH3, MIR3661, TMEM69, DDX41, BCL2L2-PABPN1, RFC4, TBC1D14, KLHDC8B, TFR2, TIPE1, DSCC1, RBM12B-AS1, WDCP, HNRNPH2, TTC5, ECE2, TMEM167A, MICOS10, SYF2, ERI1, ABCD4, LENG1, BCDIN3D, ENDOV,
TCEANC2, HAPSTR1, COX16, INO80E, ZNF263, NKAPP1, CHAC1, CEBPZ, CHAC2, MAGEB2, RPS14, MALAT1, PHRF1, MIR4781, DHX33, TRIAP1, MIR4729, ACSF3, PAAF1, OBI1, LINC00921, CCDC87, SLC36A1, GTPBP1, CNTROB,
KCTD20, EXOSC9, ZNF431, AASDH, TFAP4, NUP214, TMC7, KPNA6, ATR, PIM2, KHNYN, MRFAP1, ARHGAP15, CAPN5, TIGD5, THAP5, SPATA6, RDX, EYA3, C19orf81, NCLN, PSTK, FBXO31, AURKAIP1, MYO18B,
ANAPC10, CCDC117, EXOSC4, ATP8B4, RNF26, SNORA3B, POLE2, EIPR1, USP16, ZNF43, SCG5, METTL2A, PRKN, MED16, GOLGA2, NOSIP, DHX35, DNAJC28, ZDHHC5, TM4SF19-DYNLT2B, RP2, DHRS3, GTF2A2, STMN1, PSEN2,
MELTF, TRUB2, TRAPPC6B, SFN, INKA2, RNF168, SMCO1, ZNF778, ACER2, ZNF184, MRPL34, RAB3IL1, INTU, RAB3GAP2, CEP57L1, EIF3D, LHFPL5, ZNF23, PPP6R2, MEPCE, LOC100129518, CCDC124, PABPC1, SMIM8, BAG4,
SENP7, VAPB, PSMD13, FAM161A, ZFR, CBX5, SLAMF6, ARMC8, POLR2M, USB1, REEP4, PIK3CA, MOGS, GNPTG, RAB33B, USP34, TIMM9, CTNNBL1, H3-3B, BRF2, CCDC28A, TUBE1, FAABTP, PAK2, PSIP1,
RNMT, TIMMDC1, FIBP, DOHH, RPL27, BLTP2, EFCAB3, PREB, ZBTB44, IER3IP1, MRPS10, CENPO, CLDN7, VPS29, ZCCHC10, TRAPPC2B, ALAD, MRPL27, TIMM50, GOT1, SENP1, GDAP2, LINC00467, CIAO1, ZNF300,
RPE, RBM14, FGD2, ENTREP3, CCDC66, ZNF81, LOC100128191, TRMT44, MAK, TSLIG2, CEP20, RBM34, TRA2B, LYRM4, GLOD4

Set: EP300 K562 hg19
